Transcription factor: ELF5 (E74 like ETS transcription factor 5)
Species: Homo sapiens
Database: ChEA3 tissue library, adipose
Content: genes co-expressed with the factor in samples of this tissue

Co-expressed genes (300):
WBP11P1 TMPRSS13 HSPD1P5 TARDBPP1 C9orf152 TAF1L CR1L HMGB3P13 AC007238.1 NECTIN4 WASF4P SPATA2P1 FARSBP1 HNRNPA3P16 PRMT8 DNAH3 DRC5 PPP1R3A FOXN3P1 DPP3P1 MUC15 PRR13P4 NPM1P37 HNRNPA3P1 CHCHD3P1
WNT7A GAPDHP44 BPIFC CTB-23I7.2 VDAC1P3 SOX1 RP11-274J2.1 MTND5P10 KRT89P RP11-12M9.4 RCC2P4 RP11-220H4.6 CACYBPP2 FDPSP1 RAD23BP2 SOX2 ALDOAP1 CYCSP1 ACTN3 OR7E162P RP4-654C18.1 CYCSP38 GAPDHP65 GAPDHP63 AP000619.6
PAX9 RP3-352A20.1 RP5-1053E7.3 RP1-101G11.2 ANP32BP1 THUMPD3P1 VDAC1P2 SFN RP11-555H23.1 ALDOAP2 RP11-959F10.5 GAPDHP51 RP11-516A11.1 FABP3P2 RP13-313G19.2 MTCO1P24 UBE2D3P2 GK2 CYP2A7 IGBP1P3 RP11-672L10.5 MYH6 RP3-507I15.1 COPS5P1 CYLC2
POU3F2 ZNF90 RPL15P1 RP11-30K9.7 RP11-44N17.1 KLHDC8A RP11-352B15.5 RPS4XP20 RP11-524L6.2 GAPDHP37 RP3-426I6.2 AC005014.5 CTAGE12P RP1-144F13.4 VDAC1P11 RP11-37J13.1 API5P1 RP11-12P19.2 UBE2NL GMFBP1 KRT18P33 PA2G4P1 NDUFB9P2 AC010894.4 HSPD1P1
MYH13 AC092569.2 SDHDP2 GAPDHP41 EFL1P1 NUTF2P7 AC006026.9 TNNI3 ZFAND6P1 RP11-467N20.7 DPP3P2 NPM1P49 SMARCE1P1 RP4-570O12.2 RP11-597A11.3 DNAJB1P1 AP000593.5 MYL7 NACA4P RAB1C ATP2A1 DNAJC19P9 RP11-142L4.2 AFG3L2P1 GRHL2
AC104131.1 EEF1A1P12 PRKAR1AP1 GAPDHP29 FAF2P1 HSPD1P2 KCTD9P5 NUCLEOLINP2 RP11-388B24.4 VEZF1P1 CTA-714B7.4 GJA6P GAS2L1P2 KRT73 RP11-561N12.1 CTAGE10P RP11-109P14.8 AC087499.5 COX6CP16 PKMP1 AC092573.2 ALOXE3 PAICSP2 VDAC1P5 RPL7AP38
KRT15 CHCHD3P3 KRT17P2 DCAF8L2 CTD-2544L4.1 IPO7P2 RPLP0P11 CTB-52I2.4 ARL4AP1 RP11-429H5.1 RP4-785G19.2 PMPCAP1 NUFIP1P1 RP11-438O11.1 RPL7P5 RP11-164H5.1 TNRC18P2 ABCD1P5 EEF1A1P16 ANP32BP3 SSX5 COP1P1 RP11-96J19.1 RPL36AP21 EIF5AP4
LMOD2 RP11-538P18.1 SUCLA2P3 RP11-347C18.1 RP3-514P16.1 RP1-261D10.1 NMD3P1 EEF1GP3 RP11-716A19.3 RP11-12M9.3 EEF1A1P24 TCEA1P3 BARX2 CTD-2538A21.1 RP13-93L13.2 TLK1P1 HNRNPA3P5 KLK13 FAM163A CH17-125A10.1 PPIAP31 RP5-837I24.1 AC104651.2 ATP5F1BP1 PCNPP3
DRC7 PPP1R14BP2 LA16C-3G11.7 PIN4P1 RPS4XP6 RPL4P3 WWP1P1 EEF1B2P2 NAP1L1P2 PKMP4 IMMTP1 DNAJC8P1 ATP5PBP7 KB-1205A7.1 POLD2P1 RP11-267D19.2 EXOC3L4 RP11-325O24.2 SERBP1P3 TBCAP1 GS1-590J6.2 AC079305.5 XKRX IPPKP1 AC000077.2
MYH7 SEPHS1P4 AC016772.4 RPL4P2 TCP1P1 BMI1P1 RP11-92C4.4 EIF5AP2 HNRNPA1P74 C1DP2 RBMXP1 KCNMB2 RPL24P4 CERS3 RP11-265G8.3 RPL17P51 RP11-379K17.5 FOXA1 TECRP2 EEF1A1P17 TP63 RPS8P3 RP5-1198O20.5 ATP5MC2P1 CTC-260E6.2
CTC-398G3.2 RPS8P6 PA2G4P2 MYL3 KRT18P29 RP11-12A20.7 MYT1 RP11-361M4.1 RPS7P6 SETP3 LCE1E RP11-229A12.2 KRT8P40 HSPD1P8 MYH4 KRT19P1 SETP1 PSMD8P1 RPS15AP25 RP11-718B12.1 RP11-458F8.3 DYNLL1P3 VPS35P1 ALDH7A1P3 PSAT1P2
ENSAP2 RP11-451J24.1 BRCA1 RPL7AP60 SUCLG2P2 SPAG6 ATP5F1AP7 VDAC1P10 RPL12P21 DOCK11P1 VTI1BP1 CYCSP33 RP11-42D20.1 RP11-434I12.5 AC108039.1 ABCA12 RPL36AP6 SDR9C7 RP11-460I13.6 AC114755.4 SOCS5P5 AF131215.1 AC104076.2 RP11-553L6.3 SMARCE1P3
